Transcription factor: ZNF559 (zinc finger protein 559)
Organism: Homo sapiens
Source: ChEA3, ARCHS4 co-expression library
Content: the 300 genes whose expression follows the factor's most closely across public RNA-seq samples

Co-expressed genes (300):
TRPC1, GALC, APPL2, ZFP90, ELAC1, ACSS1, ZNF559-ZNF177, FTH1P6, U2AF2, OFD1P12Y, UPF1, HDGF, NFE2L1, ZNF626, EIF4G1, ZNF713, NACC1, ZBTB8B, ZNF891, LRRC59, HNRNPL, ATXN7L3, FAM221A, NOP9, MOGS,
TBL1XR1, TCF23, HNRNPUL1, PRPF19, TRAF7, CHMP4B, P4HB, ARF3, BAG6, NELFB, RAD23B, PRRC2A, MGAT4B, ZDHHC15, SZRD1, CAPNS1, MARCKS, APH1A, GANAB, RAB35, PRKCSH, AKT1, TAOK2, HDLBP, MRPL45P1,
CCDC90B, OR7D2, CLUH, CDC42BPB, RAB1B, CENPB, MINK1, ZNF665, PTPA, OLA1P3, NXNL2, MAGI2, ZNF675, DNAJC5, FOXL2NB, GNB1, ADNP, ERF, ZNF382, DVL1, INPPL1, CARM1, PKD1L2, GNB2, ZNF793,
DAZAP1, N4BP2L2, INTU, CCDC122, HNRNPUL2-BSCL2, FLII, ISY1-RAB43, SSBP2, TIGD1, PKM, FAM120A, TRIM73, YBX1, SLC39A7, ZDHHC5, HTN1, NPFFR1, NUCB1, ASB3, PCNX3, ACTN4, EEF2, GRINA, SPATA6L, SLC14A2,
ARHGDIA, USP5, ZNF598, LASP1, PPP1R9B, POU5F2, ZNF677, ZNF568, GLYR1, LAMP1, SDF4, WDR1, MYH9, ANKRD52, FBXO48, UBE2Q2P2, MFN2, YKT6, LMNB2, TMEM63B, SCAF1, KDM5C, VARS1, ZNF774, MYO1C,
SUPT6H, FAM168B, SOX4, ZSCAN30, PPP5D1P, CFAP69, MAZ, ASPA, SCRIB, IZUMO2, TBC1D32, LHFPL5, ZNF674, HCAR1, BAZ2B, TRIM28, IRAK1, TMC2, NOMO2, AP4S1, ATP1A1, GTF2IP7, SBF1, HNRNPAB, PLCB3,
EIF3B, UBTF, SEC61A1, PPP6R1, PBX2, SMG5, RAB5C, EIF5A, CIC, PRKACA, ACIN1, AKT1S1, CA5A, PLEKHM2, GCN1, KIF1C, SHPRH, SLC4A2, PCDHA4, PSMD3, CTDNEP1, KIR3DX1, PES1, GIPC1, ZNF292,
EPPIN, NIBAN2, DYNAP, TKT, IGFL4, LRRC49, INTS1, ANKRD36, UBE2M, ADGRD2, AMD1P4, BLTP2, FBXL19, DPY19L3, TMEM259, ZC3H7B, RNFT2, LINC02210, CNOT12, RPS6KA4, HIRA, MLEC, GTF2IRD2, ZNF431, ESRRA,
ZNF829, ATP1A4, RPAP2, FAM227A, CALR, SND1, SH3BP5L, CHPF2, CERS5, ARFGAP1, INF2, RRBP1, EFCAB6, EYS, GALR1, ZNF506, MTA2, ZFP14, TMEM105, SART1, ZNF37A, ZNF512B, CFAP92, SEPTIN9, ZNF844,
MORN3, AP1S1, INCENP, DZANK1, CERS2, TFE3, ZNF814, TMEM213, LDHAL6CP, EIF4H, CCDC169, BSG, SNRNP70, PLXNB2, KCNV1, ZNF37BP, NEURL4, SLC27A4, KPNB1, PIEZO1, CLPTM1, SKI, SOX11, COX18, CSNK1G2,
BCL9L, ZNF667, ANKRD10, VENTXP4, ZNF99, GATAD2A, FBRS, TRIM59, PDCD6IPP2, MARCHF6, POLN, PAAF1, WSB1, SENP3, SMARCD2, CANT1, KANSL1L, F2RL3, DDX54, SLFN12L, TPD52L2, SYNJ2BP, LRRC57, SREBF2, AP3D1,
LARP1, MCF2L2, MAPKAPK2, FBXO15, TCF4, ZNF471, PPP1R14B, PLEKHD1, HNRNPUL2, UGT8, STMND1, ZNF716, TSLIG3C, FLNA, ABCA9, MTA1, ASB18, ODF2L, ATAD3A, GTF3C1, TMEM68, TLN1, ETNK1, NFIA, PPIL3
